# MAP kinase phosphatase activity (GO:0033549)

Organism: Homo sapiens
Source: miEAA, GO Annotations indirect mature

microRNAs (78):
hsa-miR-1539, hsa-miR-4733-5p, hsa-miR-3606-3p, hsa-miR-4677-3p, hsa-miR-374a-3p, hsa-miR-6734-3p, hsa-miR-660-3p, hsa-miR-4679, hsa-miR-6873-3p, hsa-miR-7110-3p, hsa-miR-410-3p, hsa-miR-6807-5p, hsa-miR-211-5p, hsa-miR-6072, hsa-miR-4277, hsa-miR-7151-5p, hsa-miR-4446-5p, hsa-miR-125a-5p, hsa-miR-143-5p, hsa-miR-5196-3p, hsa-miR-4282, hsa-miR-204-5p, hsa-miR-186-3p, hsa-miR-6818-3p, hsa-miR-3074-5p,
hsa-miR-190b-5p, hsa-miR-6847-3p, hsa-miR-32-5p, hsa-miR-623, hsa-miR-98-5p, hsa-miR-6872-3p, hsa-miR-5193, hsa-miR-642b-5p, hsa-miR-130b-5p, hsa-miR-548az-5p, hsa-miR-548n, hsa-miR-3193, hsa-miR-7157-5p, hsa-miR-6814-5p, hsa-miR-4753-3p, hsa-miR-513c-3p, hsa-miR-6891-3p, hsa-miR-4755-5p, hsa-miR-7152-5p, hsa-miR-6883-3p, hsa-miR-421, hsa-miR-377-3p, hsa-miR-101-5p, hsa-miR-3201, hsa-miR-129-5p,
hsa-miR-6068, hsa-miR-5088-3p, hsa-miR-3124-3p, hsa-miR-6817-3p, hsa-miR-3617-3p, hsa-miR-2114-5p, hsa-miR-21-5p, hsa-miR-148b-5p, hsa-miR-5588-3p, hsa-miR-3163, hsa-miR-454-5p, hsa-miR-92b-3p, hsa-miR-3667-3p, hsa-miR-4289, hsa-miR-4791, hsa-miR-513a-3p, hsa-miR-670-3p, hsa-miR-10a-5p, hsa-miR-544a, hsa-miR-361-5p, hsa-miR-450a-5p, hsa-miR-92a-3p, hsa-miR-605-5p, hsa-miR-4310, hsa-miR-6874-3p,
hsa-miR-190a-5p, hsa-miR-548t-5p, hsa-miR-3944-5p
